Organism: Homo sapiens
Source: Enrichr library GWAS Catalog 2025
Set type: genes mapped to variants associated with a trait
Resource: https://www.ebi.ac.uk/gwas

Genes (82):
ACTL7A, AKR1C8, ANKMY1, ANKRD30A, ANKRD7, ANXA10, ARHGAP11A, AZIN2, BAIAP2L1, BAZ1B, BICC1, CACNA1D, CACNG4, CAGE1, CARMIL1, CBLN1, CCDC102B, CMIP, COL18A1, CSMD1, CSNK2A1, CTU2, DDX19B, DDX60L, DOK6,
DPP7, EBF4, ENPEP, FBXL12, FSD1, GIGYF1, GRIK2, GSAP, HLA-DQB2, HSF2BP, IGF2, KATNIP, KSR2, LIFR, LMX1A, LPAR1, LRGUK, LSG1, MAGI2, MAP7, MED24, MINPP1, MYO1G, NGEF, NSMCE2,
OR8H2, OSBPL3, OSGIN1, PCSK5, PLXNA2, PRMT3, PTPRD, RARB, RASEF, RASGEF1B, RBM24, SDK2, SH3GL2, SLC14A1, SLC35B3, SLC43A3, SMAD3, SPATA31C2, SST, TACR1, TASOR, TBATA, TMEM41B, TMPRSS5, TTC16,
USP45, UXS1, VEZT, VWC2, YES1, ZNF469, ZXDC

Set: PURSUIT MAINTENANCE GAIN
